Organism: Homo sapiens
Source: Harmonizome dataset GlyGen Glycosylated Proteins
Set type: glycan
Association: protein-ligand (chemical) associations curated from protein association studies
Measurement: association by literature curation

Genes (8):
PTGS2 C4B HYOU1 STIM1 COL6A2 C4A CD36 SCGB2A2

Gene list: G46503DX
Link: https://glygen.org/glycan/G46503DX
